Gene set: sublayer 6a of OCx
Species: Mus musculus
Database: Enrichr library Allen Brain Atlas
Set type: genes expressed above or below the brain average in a brain structure
Resource: http://www.brain-map.org/

Up-regulated or higher (301):
Abcb6, Abraxas1, Actg2, Actr10, Acvr1b, Adam15, Adamts4, Adamts9, Adgra1, Adnp2, Afap1l1, Ap4s1, Apbb1, Arfgef1, Arfip2, Arhgap25, Arhgap26, Arhgap32, Arhgef3, Arl16, Arpc4, Asap1, Atp1a1, Atp2a2, Atp8b2,
Atpaf2, Atrx, Bax, Bhlhe40, Blnk, Bmal1, Bmf, Bsn, C15ORF39, C17ORF53, C17ORF59, C9ORF16, Cacnb4, Cckbr, Ccn1, Cd2bp2, Cd34, Cd79b, Cdh12, Cdipt, Cdkn1a, Cds1, Cenpb, Cfap251, Chmp4c,
Chn1, Chrm3, Clk3, Clstn2, Clstn3, Cntn3, Cpxcr1, Crebbp, Cryzl1, Ctdspl2, Cxadr, Cyfip2, Cyrib, Ddx50, Dennd5b, Dhh, Hrh2, Dio2, Dkk3, Dlgap4, Dnai2, Doc2a, Dusp3, Dusp6, Dvl2,
Dync2i1, E2f1, Egfl7, Engase, Ephb6, Erg, Fadd, Faf2, Fam117b, Fbxl12, Fem1b, Fgf1, Fgf5, Fgf6, Fhip1b, Flrt1, Fndc4, Fos, Gadd45a, Gale, Gfra2, Gipc1, Gnl1, Gnl2, Gpd2,
Gpi1, Grm3, Hddc3, Hdlbp, Helb, Hes5, Hip1r, Hivep1, Hkdc1, Hmgcr, Hoxa5, Hoxb4, Hoxc12, Hrh1, Hs3st2, Ier5, Igfbp4, Igsf21, Igsf9b, Il17ra, Il18r1, Insm2, Itgav, Kcnq5, Kdm1a,
Khdrbs2, Khdrbs3, KIAA1107, KIAA1462, Klc1, Klf2, Klf9, Krt80, Lamc2, Lemd2, Leng9, Lilra5, Lratd2, Lsm6, Ly6e, Madd, Mall, Mapk10, Lpcat4, Med14, Mef2d, Meis3, Mib2, Mical2, Mical3,
Midn, Mrpl48, Mrps34, Mta2, Mtpn, Mybl1, Myl4, Myo5a, Ndufc2, Nemp1, Nfix, Arc, Nop53, Npas4, Npnt, Nptx2, Nr0b1, Nr3c1, Nr4a1, Nr4a3, Nsd2, Ntm, Ntrk2, Nudt4, Or10j5,
Or13a1, Or2ag1, Or4k2, Osbpl10, Osbpl3, Oxct1, Pak5, Pamr1, Pcdha12, Pcdha9, Pdlim1, Per1, Pex11a, Pfkm, Phf21b, Pim3, Pip5k1c, Pitx3, Pknox2, Polr3gl, Pomgnt1, Pop4, Pou5f2, Ppid, Ppm1b,
Ppm1l, Ppp2r2c, Pqbp1, Prap1, Prickle1, Prkcb, Cap1, Psd3, Psmc3, Psmf1, Ptbp1, Ptges3l, Ptprs, Purb, Rab11fip4, Rab3gap2, Raph1, Rbm18, Rell1, Rgs7, Rhobtb2, Rnf24, Rock1, Rock2, Sack1f,
Satb1, Satb2, Scamp5, Scarf1, Scg3, Scn1b, Sdk2, Septin9, Setd1a, Sfxn3, Sgtb, Shmt2, Sirt6, Slc14a2, Slc31a2, Slc4a10, Slc60a1, Slc6a16, Slc8a1, Slc9a1, Smap1, Smpd1, Smyd5, Snrnp25, Snx14,
Sox18, Sox8, Spag5, Spam1, Srp68, Sstr4, Stac2, Stard7, Stat5a, Stk35, Strbp, Stx1a, Stx1b, Sulf2, Sun1, Syngr1, Sytl2, Taf9, Tanc2, Tatdn2, Tbc1d24, Tbr1, Tg, Ticam2, Tlcd3b,
Tle4, Tlnrd1, Tnrc18, Tnrc6b, Top2b, Tox, Trak2, Trib1, Trim32, Ulk3, Unc13a, Usp2, Vipr1, Vps13a, Vps13b, Wipf2, Wnt9a, Zbtb16, Zfand3, Zfp281, Zfp655, Zfp74, Zmiz2, Zmynd8, ZNF226,
Zranb3

Down-regulated or lower (300):
Abcg2 Abhd3 Acaa2 Ace Adam28 Adamts12 Adamts19 Adi1 Agmo Agrn Ahsg Aif1l Akap8 Akr1b10 Akr1d1 Alkbh3 Als2 Amdhd2 Amy2b Angpt1 Angptl4 Ankfn1 Ankrd2 Apool Aqp4
Arhgap24 Arhgef40 Art4 Asb15 Asf1b Avil Avpr2 Axin1 B3gnt8 Bbox1 Bicc1 Birc5 C11ORF97 C16ORF54 C17ORF74 C19ORF24 C22ORF23 C6ORF165 C8ORF37 C9ORF64 Cachd1 Calb2 Calr3 Capsl Capza1
Capza3 Cass4 Catsper3 Cav1 Ccdc78 Ccl11 Cd44 Cd5l Cd69 Cd74 Cd96 Cdc42ep5 Cdh17 Cdh3 Cdkal1 Cep120 Chrm5 Clcc1 Col11a1 Col5a2 Col6a6 Col9a1 Colec12 Comtd1 Cpt1a
Cripto CSHL1 Cubn Cxcl10 Cpn1 Cyp26a1 Cyp2e1 D2hgdh Dbi Dcbld1 Dck Dlk1 Dnajc1 Dsp Dtna Ebpl Ece2 Eddm3b Edem1 Efemp1 Elmo3 Elof1 Enox2 Entpd2 Exosc3
Fgfr1 Fgl1 Fign Foxa1 Gal Galm Galnt1 Gcsh Gfra1 Gfus Ghr Gimap4 Gkap1 Glo1 Glra1 Glra3 Glud1 Gmps Gpn3 Gpr171 Gprin2 Grb10 Grhl2 Gstm2 Gtf3c2
Gtf3c5 Ngb Gtse1 H1f8 Has1 Haus8 Hcn3 Hmga1 Hmgcs2 Hopx Hsd17b2 Hspb8 Htr2c Idh2 Ifi204 Ift52 Igf2 Insl5 Irf1 Isl1 Isoc1 Itga10 Itih3 Jmjd8 Jund
Kcnj13 Kctd21 Kctd9 Kdelr2 Krtcap2 Lamb2 Lgals8 LGALS9B Lhfpl3 Lhx5 Lin9 Lrch1 Lrrc27 Lrsam1 Magel2 Gckr Ebf3 Mast4 Med8 Mepce Mip Mmp9 Mospd1 Msl1 Mvk
Mylk N4bp2 Nalcn Ndufaf1 Necab2 Nhs Nmb Notch4 Oprm1 P2ry10 Pacrgl Palb2 Panx3 Pag1 Parva Pdgfrl Peg10 Pfn4 Pigf Pigv Pik3ap1 Pla2g4a Plbd1 Plcb3 Plcd1
Plch1 Plekhf2 Plk3 Pou2f1 Ppcs Ppm1n Ppp1r27 Prlhr Ptch1 Pts Rbp1 Rc3h1 Rec8 Ret Rfxank Rhbdf2 Rpp21 Rps13 Rtkn2 Samhd1 Scpep1 Sdc2 Sdc4 Sema3d SERPINA1
Serpind1 Serping1 Spp1 Sgpp1 Sh2d1b1 Shh Slbp Slc16a10 Slc16a4 Slc17a6 Slc1a6 Slc22a6 Slc25a24 Slc39a12 Slc41a3 Slc4a2 Slc5a3 Slc67a2 Slc6a12 Slc6a13 Slfnl1 Snx20 Snx22 Sox13 Spag1 Sparc
Spats1 Srebf1 Stab1 Steap1 SULT1C3 Tbc1d4 Tbxas1 Me1 Tcn2 Polk Tex12 Tfpi Tgfbr2 Timp3 Tlr7 Tlr8 Tmc4 Tmco4 Tmem106c Tmem117 Tmem171 Tmem176a Tmem186 Tmem207 Tmpo
Tmub1 Tnk1 Tnn Top3b Tpcn2 Trarg1 Tspan4 Twsg1 Ubl4a Ublcp1 Ucp3 Unc5cl Upk1b Usp18 Vegfd Vit Vpreb3 Xkr8 Zbtb49 Zfp423 Zfp474 Zfp518a Zfp618 Znhit6
